Organism: Caenorhabditis elegans
Source: Gene Ontology annotations
Aspect: biological process
Evidence codes: IBA biological aspect of ancestor; IGI genetic interaction; ISS sequence or structural similarity

Genes annotated directly (2):
- apr-1 (Adenomatous polyposis coli protein;Adenomatous polyposis coli protein-related protein 1): involved in, IGI with bar-1 (part of vulval development) PMID:10766743
- mig-14 (Protein wntless homolog): involved in, ISS PMID:16678096

Genes annotated directly: involved in, IBA (4):
- M18.6 (CULT domain-containing protein)
- sul-1 (Putative extracellular sulfatase Sulf-1 homolog)
- T14B4.3 (VWFA domain-containing protein)
- vha-20 (Renin receptor-like C-terminal transmembrane spanning segment domain-containing protein)

Further genes annotated to more specific terms (13):
- kin-20 (Casein kinase I isoform delta)
- gpn-1 (GlyPicaN)
- csnk-1 (Casein kinase I gamma)
- K09C6.8 (Protein kinase domain-containing protein)
- C03H12.1 (PITH domain-containing protein;Thioredoxin domain-containing protein)
- ubr-5 (E3 ubiquitin-protein ligase UBR5)
- bed-2 (BED-type domain-containing protein)
- F45F2.10 (ANK_REP_REGION domain-containing protein)
- C28A5.6 (Protein kinase domain-containing protein)
- cdc-7 (non-specific serine/threonine protein kinase)
- gid-8 (CTLH domain-containing protein)
- K09C6.2 (Protein kinase domain-containing protein)
- K09C6.7 (Protein kinase domain-containing protein)

GO term: positive regulation of Wnt signaling pathway
Any process that activates or increases the frequency, rate or extent of Wnt signal transduction.
Identifier: GO:0030177
Synonyms: positive regulation of frizzled signaling pathway; positive regulation of frizzled signalling pathway; positive regulation of Wnt receptor signaling pathway; positive regulation of Wnt receptor signalling pathway; positive regulation of Wnt-activated signaling pathway; up regulation of frizzled signaling pathway
Parent terms: is a positive regulation of signal transduction; is a regulation of Wnt signaling pathway
Regulates: positively regulates Wnt signaling pathway
Child terms with annotated genes: positive regulation of canonical Wnt signaling pathway (13)
